GO term: leucine-tRNA ligase activity
Species: Danio rerio
Database: Gene Ontology annotations
Description: Catalysis of the reaction: leucine + ATP + tRNA(Leu) = AMP + diphosphate + 2 H+ + Leu-tRNA(Leu).
Identifier: GO:0004823
Synonyms: leucyl-tRNA synthetase activity
Parent terms: is a aminoacyl-tRNA ligase activity
Aspect: molecular function
Evidence codes: IEA electronic annotation

Genes annotated directly (1):
- lars1b (leucyl-tRNA synthetase 1b): enables, IEA
